Relations of Saccharomyces cerevisiae COX20 in curated interaction databases, through Pathway Commons

COX20 interacts with ACO1 (BioGRID) [PMID 27550809]; ACO2 (IntAct/BioGRID) [PMID 16643908, 27550809]; ADH3 (BioGRID) [PMID 27550809]; ARF1 (BioGRID) [PMID 27550809]; ATP5 (BioGRID) [PMID 27550809]; BAT1 (BioGRID) [PMID 27550809]; BAT2 (BioGRID) [PMID 27550809]; CDC42 (BioGRID) [PMID 27550809]; CHS1 (IntAct) [PMID 16429126]; CMD1 (BioGRID) [PMID 11474067]; COA3 (BioGRID) [PMID 27550809]; COQ2 (BioGRID) [PMID 27550809]; COX15 (BioGRID) [PMID 27550809]; COX18 (BioGRID) [PMID 22095077, 27550809]; COX5B (BioGRID) [PMID 27550809]; CYC1 (BioGRID) [PMID 27550809]; FIS1 (BioGRID) [PMID 27550809]; IDH1 (BioGRID) [PMID 27550809]; IDH2 (BioGRID) [PMID 27550809]; LSP1 (BioGRID) [PMID 27550809]; MAS1 (BioGRID) [PMID 27550809]; MDH1 (BioGRID) [PMID 27550809]; MIC10 (BioGRID) [PMID 22114354]; MOB2 (BioGRID) [PMID 27550809]; MPC2 (BioGRID) [PMID 27550809].
COX20 interacts with MRP1 (BioGRID) [PMID 27550809]; MRPL17 (BioGRID) [PMID 27550809]; MRPL22 (BioGRID) [PMID 27550809]; MRPL27 (BioGRID) [PMID 27550809]; MRPL28 (BioGRID) [PMID 27550809]; MRPL3 (BioGRID) [PMID 27550809]; MRPL32 (BioGRID) [PMID 27550809]; MRPL33 (BioGRID) [PMID 27550809]; MRPL35 (BioGRID) [PMID 27550809]; MRPL38 (BioGRID) [PMID 27550809]; MRPL39 (BioGRID) [PMID 27550809]; MRPL4 (BioGRID) [PMID 27550809]; MRPL40 (BioGRID) [PMID 27550809]; MRPL51 (BioGRID) [PMID 27550809]; MRPS12 (BioGRID) [PMID 27550809]; MRPS17 (BioGRID) [PMID 27550809]; MRX3 (BioGRID) [PMID 27550809]; MRX4 (BioGRID) [PMID 27550809]; MRX9 (BioGRID) [PMID 27550809]; MTM1 (BioGRID) [PMID 27550809]; NAT2 (BioGRID) [PMID 27550809]; NFS1 (BioGRID) [PMID 27550809]; OLA1 (BioGRID) [PMID 27550809]; PDB1 (BioGRID) [PMID 27550809]; PDX1 (BioGRID) [PMID 27550809].
COX20 interacts with PET117 (BioGRID) [PMID 27550809]; PIM1 (BioGRID) [PMID 27550809]; PKP1 (IntAct) [PMID 16643908]; RPL23A (BioGRID) [PMID 27550809]; RPL38 (BioGRID) [PMID 27550809]; RPS15 (BioGRID) [PMID 27550809]; RPS27A (BioGRID) [PMID 27550809]; RTN1 (BioGRID) [PMID 27550809]; SCO1 (BioGRID) [PMID 27550809]; SCO2 (BioGRID) [PMID 27550809]; SSA1 (BioGRID) [PMID 27550809]; SSA2 (BioGRID) [PMID 27550809].